Gene set: ARHGAP24
Species: Homo sapiens
Database: Harmonizome dataset Pathway Commons Protein-Protein Interactions
Description: Rho GTPase activating protein 24. ARHGAPs, such as ARHGAP24, encode negative regulators of Rho GTPases (see ARHA; MIM 165390), which are implicated in actin remodeling, cell polarity, and cell migration (Katoh and Katoh, 2004 [PubMed 15254788]).[supplied by OMIM, Mar 2008] (NCBI Entrez Gene Database, 83478)
Link: http://www.ncbi.nlm.nih.gov/gene/83478
Set type: interacting protein
Association: protein-protein associations from low-throughput or high-throughput protein-protein interaction data
Measurement: association by data aggregation

Genes (23):
- APP (amyloid beta precursor protein)
- CDC42 (cell division cycle 42)
- FLNA (filamin A)
- HTT (huntingtin)
- RAC1 (Rac family small GTPase 1)
- RAC2 (Rac family small GTPase 2)
- RAC3 (Rac family small GTPase 3)
- RHOA (ras homolog family member A)
- RHOB (ras homolog family member B)
- RHOBTB1 (Rho related BTB domain containing 1)
- RHOBTB2 (Rho related BTB domain containing 2)
- RHOC (ras homolog family member C)
- RHOD (ras homolog family member D)
- RHOF (ras homolog family member F, filopodia associated)
- RHOG (ras homolog family member G)
- RHOH (ras homolog family member H)
- RHOJ (ras homolog family member J)
- RHOQ (ras homolog family member Q)
- RHOT1 (ras homolog family member T1)
- RHOT2 (ras homolog family member T2)
- RHOU (ras homolog family member U)
- RHOV (ras homolog family member V)
- ROCK1 (Rho associated coiled-coil containing protein kinase 1)
